Gene list: galactosemia
Species: Homo sapiens
Database: Harmonizome dataset DISEASES Text-mining Gene-Disease Association Evidence Scores
Description: A carbohydrate metabolic disorder that involves a defect in galactose metabolism resulting in toxic levels of galactose 1-phosphate in various tissues. (Human Disease Ontology, DOID_9870)
Set type: disease
Association: gene-disease associations from automated text-mining of biomedical literature
Measurement: association by text-mining

Genes (81):
- GALT (galactose-1-phosphate uridylyltransferase)
- GALK1 (galactokinase 1)
- GALE (UDP-galactose-4-epimerase)
- LGALS1 (galectin 1)
- AKR1B1 (aldo-keto reductase family 1 member B)
- PAPSS1 (3'-phosphoadenosine 5'-phosphosulfate synthase 1)
- UGP2 (UDP-glucose pyrophosphorylase 2)
- SLC25A13 (solute carrier family 25 member 13)
- IMPA1 (inositol monophosphatase 1)
- PMM2 (phosphomannomutase 2)
- GDF9 (growth differentiation factor 9)
- BTD (biotinidase)
- SLC2A2 (solute carrier family 2 member 2)
- GALP (galanin like peptide)
- GALK2 (galactokinase 2)
- SORD (sorbitol dehydrogenase)
- KMT5C (lysine methyltransferase 5C)
- MPI (mannose phosphate isomerase)
- DNAH8 (dynein axonemal heavy chain 8)
- HADH (hydroxyacyl-CoA dehydrogenase)
- BMP15 (bone morphogenetic protein 15)
- B3GALT4 (beta-1,3-galactosyltransferase 4)
- SUOX (sulfite oxidase)
- IL11RA (interleukin 11 receptor subunit alpha)
- TALDO1 (transaldolase 1)
- SLC25A37 (solute carrier family 25 member 37)
- UAP1 (UDP-N-acetylglucosamine pyrophosphorylase 1)
- ALPG (alkaline phosphatase, germ cell)
- ALPP (alkaline phosphatase, placental)
- ALPL (alkaline phosphatase, biomineralization associated)
- AMH (anti-Mullerian hormone)
- NR0B1 (nuclear receptor subfamily 0 group B member 1)
- TF (transferrin)
- SUCLG1 (succinate-CoA ligase GDP/ADP-forming subunit alpha)
- GSR (glutathione-disulfide reductase)
- MVK (mevalonate kinase)
- UGDH (UDP-glucose 6-dehydrogenase)
- LCT (lactase)
- ACP2 (acid phosphatase 2, lysosomal)
- GATA1 (GATA binding protein 1)
- INS (insulin)
- DECR1 (2,4-dienoyl-CoA reductase 1)
- BGLAP (bone gamma-carboxyglutamate protein)
- MANBA (mannosidase beta)
- HBA1 (hemoglobin subunit alpha 1)
- FSHR (follicle stimulating hormone receptor)
- HINT1 (histidine triad nucleotide binding protein 1)
- HBA2 (hemoglobin subunit alpha 2)
- G6PD (glucose-6-phosphate dehydrogenase)
- GGT1 (gamma-glutamyltransferase 1)
- MMD (monocyte to macrophage differentiation associated)
- ARSH (arylsulfatase family member H)
- IL11 (interleukin 11)
- CNR1 (cannabinoid receptor 1)
- KIF21A (kinesin family member 21A)
- MARCHF7 (membrane associated ring-CH-type finger 7)
- DLD (dihydrolipoamide dehydrogenase)
- HSH2D (hematopoietic SH2 domain containing)
- FMR1 (fragile X messenger ribonucleoprotein 1)
- GPX5 (glutathione peroxidase 5)
- GPX4 (glutathione peroxidase 4)
- GJA8 (gap junction protein alpha 8)
- GPX1 (glutathione peroxidase 1)
- CRYBB2 (crystallin beta B2)
- ALB (albumin)
- PAH (phenylalanine hydroxylase)
- SOD2 (superoxide dismutase 2)
- RPIA (ribose 5-phosphate isomerase A)
- APTX (aprataxin)
- ROM1 (retinal outer segment membrane protein 1)
- IMMT (inner membrane mitochondrial protein)
- CYGB (cytoglobin)
- GJA4 (gap junction protein alpha 4)
- IFITM2 (interferon induced transmembrane protein 2)
- CAT (catalase)
- HTN3 (histatin 3)
- FHIT (fragile histidine triad diadenosine triphosphatase)
- MGMT (O-6-methylguanine-DNA methyltransferase)
- SP1 (Sp1 transcription factor)
- ABCC8 (ATP binding cassette subfamily C member 8)
- SLC2A1 (solute carrier family 2 member 1)
